Organism: Dictyostelium discoideum
Source: Gene Ontology annotations
Aspect: biological process
Evidence codes: IMP mutant phenotype

Genes annotated directly (1):
- snfA (AMP-activated protein kinase alpha subunit): acts upstream of or within, IMP PMID:17332500

Further genes annotated to more specific terms (9):
atp1 atp5b atp5C1 atp5D atp5e atp5O atp6 atp9 DDB_G0268360

GO term: ATP biosynthetic process
The chemical reactions and pathways resulting in the formation of ATP, adenosine 5'-triphosphate, a universally important coenzyme and enzyme regulator.
Identifier: GO:0006754
Synonyms: ATP anabolism; ATP biosynthesis; ATP formation; ATP synthesis
Parent terms: is a nucleoside triphosphate biosynthetic process; is a purine ribonucleotide biosynthetic process; is a purine ribonucleoside triphosphate biosynthetic process; is a ATP metabolic process
Child terms with annotated genes: proton motive force-driven ATP synthesis (9)
